Organism: Danio rerio
Source: Alliance of Genome Resources disease annotations
Evidence codes: IEA electronic annotation

Associated genes (2):
- fbp1b (fructose-bisphosphatase 1b): implicated via orthology, IEA based on FBP1 (Hsa)
- fbp1a (fructose-bisphosphatase 1a): implicated via orthology, IEA based on FBP1 (Hsa)

Disease: fructose-1,6-bisphosphatase deficiency
A carbohydrate metabolic disorder that has material basis in a deficiency of fructose-1,6-bisphosphatase resulting in hypoglycemia and metabolic acidosis on fasting due to insufficient fructose bisphosphatase for gluconeogenesis.
Identifier: DOID:5204
Synonyms: autosomal recessive fructose 1,6-diphosphatase deficiency; Baker-Winegrad disease; FBP1D; fructose-1,6-bisphosphatase deficiencies; fructose-1,6-diphosphatase deficiencies; fructose-1,6-diphosphatase deficiency
Parent terms: is a carbohydrate metabolic disorder; is a Fructose Metabolism, Inborn Errors
